protein homodimerization activity
Rattus norvegicus, Gene Ontology annotations

Binding to an identical protein to form a homodimer.

Identifier: GO:0042803
Parent terms: is a identical protein binding; is a protein dimerization activity
Aspect: molecular function
Evidence codes: IBA biological aspect of ancestor; IDA direct assay; IEA electronic annotation; IPI physical interaction; ISO sequence orthology; ISS sequence or structural similarity

Genes annotated directly (57):
- Syt4 (synaptotagmin 4): enables, IPI with Syt4 PMID:10397765
- Nr4a3 (nuclear receptor subfamily 4, group A, member 3): enables, IDA PMID:10523643
- Ctbp1 (C-terminal binding protein 1): enables, IPI with Ctbp1 PMID:19351597
- Dpyd (dihydropyrimidine dehydrogenase): enables, IDA PMID:8373446; ISO
- Fzd1 (frizzled class receptor 1): enables, IPI with UniProtKB:Q08463 PMID:14688793
- Bloc1s6 (biogenesis of lysosomal organelles complex 1 subunit 6): enables, ISS; IEA
- Adcy8 (adenylate cyclase 8): enables, IDA PMID:11856299; IDA PMID:19158400
- Hpd (4-hydroxyphenylpyruvate dioxygenase): enables, IDA PMID:15301540; IEA; ISO
- Dnph1 (2'-deoxynucleoside 5'-phosphate N-hydrolase 1): enables, IDA PMID:17234634; IEA
- Pcyt1a (phosphate cytidylyltransferase 1A, choline): enables, IPI with Pcyt1a PMID:19783652
- Thra (thyroid hormone receptor alpha): enables, IDA PMID:8407924
- Masp1 (MBL associated serine protease 1): enables, IPI with Masp1 PMID:10913141; IPI with Masp1 PMID:15060079; ISO
- Slc8b1 (solute carrier family 8 member B1): enables, IPI with Slc8b1 (occurs in heart) PMID:20018762; IEA; ISO
- Txnrd2 (thioredoxin reductase 2): enables, IDA PMID:9988709
- Abcd2 (ATP binding cassette subfamily D member 2): enables, IDA PMID:28258215; IEA; ISO
- Acp3 (acid phosphatase 3): enables, IDA PMID:8077215; IEA; ISO
- Mkln1 (muskelin 1): enables, IDA PMID:25579817
- Cebpb (CCAAT/enhancer binding protein beta): enables, IDA PMID:2171780; IPI with Cebpb PMID:8367486
- Septin5 (septin 5): enables, IPI with Septin12 PMID:17685441
- Jun (Jun proto-oncogene, AP-1 transcription factor subunit): enables, IDA PMID:14512277
- Man2a1 (mannosidase, alpha, class 2A, member 1): enables, IDA PMID:1885615; IDA PMID:2246269
- Scly (selenocysteine lyase): enables, IDA PMID:20164179
- Acadm (acyl-CoA dehydrogenase medium chain): enables, IPI with Acadm PMID:3968063
- Tpm4 (tropomyosin 4): enables, IDA PMID:7568216
- Tgfbr2 (transforming growth factor, beta receptor 2): enables, IDA PMID:14729511
- Tap2 (transporter 2, ATP binding cassette subfamily B member): enables, IPI with Tap2 PMID:12047747
- Ocm (oncomodulin): enables, IDA PMID:2231727; IDA PMID:8487302
- Gdnf (glial cell derived neurotrophic factor): enables, IDA PMID:9187648; ISS; ISO
- Gdf15 (growth differentiation factor 15): enables, IDA PMID:29046435; IEA; ISO
- Hnf1b (HNF1 homeobox B): enables, ISO; ISS PMID:1677179
- Tpm2 (tropomyosin 2): enables, IDA PMID:22812662; IDA PMID:7568216; IEA
- Mbl1 (mannose binding lectin 1): enables, IPI with Mbl1 PMID:10913141
- Alx1 (ALX homeobox 1): enables, IDA PMID:12390248
- Abcd1 (ATP binding cassette subfamily D member 1): enables, IDA PMID:28258215; ISO
- Acads (acyl-CoA dehydrogenase short chain): enables, IDA PMID:11812788; IPI with Acads PMID:3968063
- Cebpa (CCAAT/enhancer binding protein alpha): enables, IDA PMID:2171780; IPI with Cebpa PMID:8367486; IPI with Cebpa PMID:8657121
- Acadl (acyl-CoA dehydrogenase, long chain): enables, IDA PMID:3968063
- Tyms (thymidylate synthetase): enables, IDA PMID:9894005
- Erp29 (endoplasmic reticulum protein 29): enables, IPI with Erp29 PMID:9714535
- Ntrk2 (neurotrophic receptor tyrosine kinase 2): enables, IDA PMID:8627351
- Gucy2e (guanylate cyclase 2E): enables, IDA PMID:9153227
- Alpi (alkaline phosphatase, intestinal): enables, IPI with UniProtKB:P15693 PMID:24076154
- Gsta2 (glutathione S-transferase alpha 2): enables, IDA PMID:15152091
- Hspb6 (heat shock protein family B (small) member 6): enables, IPI with Hspb6 PMID:19646995
- Pth1r (parathyroid hormone 1 receptor): enables, ISS; IBA; ISO
- Pde2a (phosphodiesterase 2A): enables, IBA; ISO
- Eno1 (enolase 1): enables, IDA (occurs in plasma membrane) PMID:7964722; ISO
- Trim30c (tripartite motif-containing 30C): enables, IBA
- Tpm1 (tropomyosin 1): enables, IDA PMID:22812662; IDA PMID:7568216; IEA
- Fcer1g (Fc epsilon receptor Ig): enables, IDA PMID:1825220; ISO
- Casq2 (calsequestrin 2): enables, IDA PMID:20353949
- Acox1 (acyl-CoA oxidase 1): enables, IDA PMID:11872165; IEA; ISO
- Ceacam1 (CEA cell adhesion molecule 1): enables, IDA PMID:2373740
- Ces1c (carboxylesterase 1C): enables, IDA PMID:3360755
- Srr (serine racemase): enables, IPI with Srr PMID:20106978; IEA; ISO
- Izumo1 (izumo sperm-oocyte fusion 1): enables, IDA PMID:19658160; ISO
- Tap1 (transporter 1, ATP binding cassette subfamily B member): enables, IPI with UniProtKB:P36370 PMID:12047747

Genes annotated directly: enables, ISO (348):
Xdh, Tpd52l2, Gimap7, Yars2, Gen1, Mid2, Ptprt, Gadd45a, Ext2, Ssbp1, Cip2a, Apoe, Tkt, Map3k5, Rack1, Tnnc1, Vapa, Bak1, Col2a1, Gstm2, Mgll, Erbb4, Khk, Chmp4c, Slc4a1,
Abcg4, Adam10, Tenm4, Tmem192, Xpa, Nacc2, Glipr2, Hpgds, Pon2, Cer1, Lyrm4, Pdgfc, Dsg2, Camk2d, Rab11fip3, Trim37, Atg7, Cep43, Vps4b, Wrn, Foxp2, Kyat1, Usf1, Trim9, Mmaa,
Cd247, Shmt1, Ptgs2, Tpd52, Creb3, Pdcd6ip, Cisd2, Trnt1, App, Slit2, Gsta4, B2m, Crym, Dclre1b, Ugt1a8, Slc51a, Aldh3a2, Ccl5, Nr6a1, Tp53bp2, Impa2, Ephx2, Npr3, Cnot9, Nudt16,
Gla, Rela, Hook1, Vps25, Defa5, Mtmr1, Nr2c1, Nectin2, Tbx18, Grem1, Lpl, Ugt1a1, Chek2, Plekhb1, Nr0b1, Tesc, Trim5, Xcl1, Nkx2-5, Syt6, Tsc2, Dpy30, Hnf1a, Slc5a5, Jaml,
Adra2c, Sars1, Add2, Myod1, Nqo2, Slc39a13, Csf1r, Bhlhe41, Nrbp1, Atp2a1, Gbp4, Mtus2, Hm13, Pon3, Srm, Slc11a1, Ttn, Sirt6, Gca, Aoc1, Pip4k2b, Gstz1, Kit, RT1-M3-1, Actn1,
Ccdc88a, Cidea, Np4, F11r, Trim8, Stk25, Ankrd11, Acot7, Zfp397, S100a10, S100a13, Rchy1, Psap, Gbp2, Pon1, Zbtb4, Tm4sf19, Kynu, Stat1, Camk2a, Mthfd1l, Slc3a2, Kcnh2, Runx1, Kcnn4,
Rpe, Pheta1, Serpinf2, Cyp2r1, Lhpp, Prmt8, Rnf40, S100a11, Csf1, Cav2, Sds, Rabep1, Trpc6, Prkra, Gbp1, Mef2d, Stard3, Txn1, Sephs1, Ang, Kyat3, Aldh1a3, Tfap2b, Il17a, Cited1,
Prtfdc1, Tsg101, Cdadc1, Ugt1a5, Tymp, Pitx2, Rabl3, Tbx1, Hsd11b1, Acvr1, Stk26, Kcnip3, Gbp3, Whr1, Snrpc, Defa3, Ache, Ercc5, Sp100, Acsl6, Morc2, Pdcd10, Exd2, Bax, Stat4,
Sstr1, Syne1, S100a1, Gtf2a2, Uxs1, Mmachc, Camk2g, Tpst1, Akt1, Smim1, Setmar, Sfpq, Ugt1a2, Mvd, Cylc1, Vil1, Gid8, Gale, Kcnn2, Abcg2, Hars1, Rbm11, Hip1, S100a16, Nog,
Oxct1, Abcg1, Add1, Slc25a27, Ptpa, Asmt, Xpnpep1, Abcb7, Tmem132a, Calcoco2, Ddit3, Pdlim4, Scarb2, Tenm3, Ugt1a9, Zdhhc3, Nudt21, Snx2, Ugt1a6a, Hnf4a, Diaph3, Adrb2, Nectin3, Camk2b, Endog,
Tpcn1, Foxp3, Pank1, Tpst2, Efemp2, Chrna7, Top2a, Pdxp, Npm1, Fzd9, Adipoq, Dck, Fndc5, Appl1, Ece1, Glud1, Sppl2a, Cubn, Pecam1, Dusp29, Fgfr1, Bcl11a, Creb3l3, S100z, Commd1,
Bst2, Abat, Sh3glb1, Hhex, Sppl3, Baiap2, Pheta2, Eng, Msh2, Nme4, Syt3, Zbtb38, Atf2, Col9a3, Nos2, Actn4, Cacybp, Rtn4, Syt10, Gch1, Gbp5, Psmd7, Hmgcs1, Lrrfip1, Gopc,
Abcb10, Itpr1, Slc25a14, Usf2, Rrm2, Cadm3, Mzf1, Sohlh2, Pld6, Miga1, Xpnpep3, Mecom, Il17d, Mtmr7, Dnttip1, Apoa2, Tpd52l1, Cby1, Muc13, Mad2l1, Ccdc66, Stom, Hmox1, Il6r, Thrsp,
Hsp90ab1, Spr, Bhlhe40, Pkm, Pex7, Sppl2c, Prmt2, Pdk2, Chmp4b, Col9a1, St6gal1, Gstm1, Hsd17b4, Cryl1, Pirb, Dab2ip, Jdp2, Cars1, Twist1, Gnptg, Tenm1, Impa1, Cr2

Genes annotated directly: enables, ISS; IEA; ISO (36):
Ambp, Atic, Bnip3, Bok, Casr, Cbs, Coq9, Cpox, Cpq, Cryab, Dnm1l, Hes1, Inhbb, Klhl7, Ntrk1, Odc1, Pafah1b3, Parp1, Pdcd6, Pgrmc1, Pip4k2a, Pln, Septin12, Slc26a5, Srgap2,
Stat3, Syndig1, Tars2, Tppp, Tyrobp, Uba5, Ucp2, Vapb, Wars1, Zbtb16, Zfp174

Genes annotated directly: enables, IEA; ISO (211):
Abcb9, Abcd3, Acod1, Adra2a, Adrb3, Agr2, Aimp1, Amelx, Amhr2, Ano1, Ano6, Apoa4, Appl2, Atf3, Banf1, Blm, Bltp3b, Bmpr1a, Bnip3l, C10h16orf89, Cant1, Card9, Carnmt1, Cat, Cd4,
Cda, Cdsn, Cenpf, Cep131, Cep135, Cep57, Cgas, Chmp1a, Chuk, Cln6, Cltrn, Col9a2, Coro1a, Cst7, Dars2, Dgat2, Dgcr8, Dgkd, Dnaaf19, Drosha, Dscaml1, Dst, Ect2, Eea1, Elavl1,
Epm2a, Eprs1, Ern1, Ext1, Fap, Fbxo4, Fech, Fgfr2, Fibin, Flna, Flrt3, Fxr2, Fzd4, G6pd, Ggct, Ghr, Glb1, Glce, Gprasp3, Grhl1, Grhpr, Grm6, Gstm4, Gstm5, Gzma,
Hand1, Hand2, Hesx1, Heyl, Hif1an, Hip1r, Hoga1, Hps4, Hsd17b1, Hsp90aa1, Hspb8, Hvcn1, Ide, Idh1, Ikzf3, Il17f, Inpp5f, Irak1, Irak2, Irak3, Irf3, Iscu, Izumo3, Jchain, Kars1,
Kif20b, Kmt2a, Knstrn, Ldb1, Lrp4, Lrp6, Lrrk2, Mag, Map3k11, Map3k13, Mfsd1, Mid1, Miga2, Mixl1, Mlx, Mme, Mmut, Msi1, Mstn, Mtcl1, Mtpap, Myom1, Myom3, Naga, Ndp,
Nectin1, Neurog1, Nlrc4, Nod1, Nr0b2, Nr2f2, Oxa1l, Palb2, Pank3, Papss1, Paxx, Pex11a, Pex11b, Plek, Pml, Pnpo, Ppcs, Prph2, Psmf1, Psph, Ptpro, Pycard, Qtrt2, Rab11fip2, Rab11fip4,
Rag1, Rap1gap, Rasip1, Rbpms, Rbpms2, Rdh5, Ripk1, Ripk2, Rom1, Ruvbl2, S100a5, S100a6, S100b, Sdcbp2, Siah1, Slc30a8, Slc33a1, Smad3, Smad4, Smchd1, Snf8, Snx1, Snx6, Snx9, Sod1,
Sohlh1, Sp1, Srf, Stard3nl, Stc2, Sting1, Stk4, Stub1, Supv3l1, Tarbp2, Tbc1d22a, Tbx15, Terf1, Terf2, Tert, Tfap4, Tfrc, Thbs1, Timm10, Timm9, Tmem266, Tmigd1, Trex1, Trex2, Tssk4,
Tyr, Tyrp1, Tyw5, Upb1, Vwa1, Wdr54, Wwtr1, Zbtb1, Zbtb7b, Zdhhc2, Zfp318

Genes annotated directly: enables, ISS; ISO (74):
- Clcn1 (chloride voltage-gated channel 1)
- Als2 (alsin Rho guanine nucleotide exchange factor ALS2)
- Hspb1 (heat shock protein family B (small) member 1)
- Birc5 (baculoviral IAP repeat-containing 5)
- Fxr1 (FMR1 autosomal homolog 1)
- Rnf8 (ring finger protein 8)
- Naaladl1 (N-acetylated alpha-linked acidic dipeptidase-like 1)
- Daxx (death-domain associated protein)
- Aox1 (aldehyde oxidase 1)
- Gyg1 (glycogenin 1)
- Phb2 (prohibitin 2)
- Bard1 (BRCA1 associated RING domain 1)
- Tpi1 (triosephosphate isomerase 1)
- Lct (lactase)
- Padi2 (peptidyl arginine deiminase 2)
- Pdgfb (platelet derived growth factor subunit B)
- Mff (mitochondrial fission factor)
- Myh9 (myosin, heavy chain 9)
- Rraga (Ras-related GTP binding A)
- Cadm1 (cell adhesion molecule 1)
- Ikbkg (inhibitor of nuclear factor kappa B kinase regulatory subunit gamma)
- Nadk2 (NAD kinase 2, mitochondrial)
- Fmr1 (fragile X messenger ribonucleoprotein 1)
- Fbln5 (fibulin 5)
- Naa60 (N(alpha)-acetyltransferase 60, NatF catalytic subunit)
- Tenm2 (teneurin transmembrane protein 2)
- Sox6 (SRY-box transcription factor 6)
- Map3k12 (mitogen activated protein kinase kinase kinase 12)
- Dpp4 (dipeptidylpeptidase 4)
- Dnm1 (dynamin 1)
- Ikbkb (inhibitor of nuclear factor kappa B kinase subunit beta)
- Arnt (aryl hydrocarbon receptor nuclear translocator)
- Ficd (FIC domain protein adenylyltransferase)
- Zhx3 (zinc fingers and homeoboxes 3)
- Rbm44 (RNA binding motif protein 44)
- Nudt5 (nudix hydrolase 5)
- Gss (glutathione synthetase)
- Npc1l1 (NPC1 like intracellular cholesterol transporter 1)
- Tgfb2 (transforming growth factor, beta 2)
- Axin1 (axin 1)
- Golga5 (golgin A5)
- St3gal2 (ST3 beta-galactoside alpha-2,3-sialyltransferase 2)
- Stat5b (signal transducer and activator of transcription 5B)
- Prdm9 (PR/SET domain 9)
- Nfs1 (NFS1 cysteine desulfurase)
- Crppa (CDP-L-ribitol pyrophosphorylase A)
- Mapk4 (mitogen-activated protein kinase 4)
- Chka (choline kinase alpha)
- Sppl2b (signal peptide peptidase-like 2B)
- Zhx2 (zinc fingers and homeoboxes 2)
- Pou3f3 (POU class 3 homeobox 3)
- Park7 (Parkinsonism associated deglycase)
- Cib2 (calcium and integrin binding family member 2)
- Prps1 (phosphoribosyl pyrophosphate synthetase 1)
- Apoa1 (apolipoprotein A1)
- Pitpnm1 (phosphatidylinositol transfer protein, membrane-associated 1)
- Agxt (alanine--glyoxylate aminotransferase)
- Stk10 (serine/threonine kinase 10)
- Flt4 (Fms related receptor tyrosine kinase 4)
- Pdgfa (platelet derived growth factor subunit A)
- Tox3 (TOX high mobility group box family member 3)
- Pdgfra (platelet derived growth factor receptor alpha)
- Ahr (aryl hydrocarbon receptor)
- Cisd1 (CDGSH iron sulfur domain 1)
- Slk (STE20-like kinase)
- Tcf3 (transcription factor 3)
- Enpp1 (ectonucleotide pyrophosphatase/phosphodiesterase 1)
- Mgat2 (alpha-1,6-mannosyl-glycoprotein 2-beta-N-acetylglucosaminyltransferase)
- Fut9 (fucosyltransferase 9)
- Mdh2 (malate dehydrogenase 2)
- Tpr (translocated promoter region, nuclear basket protein)
- Thap1 (THAP domain containing 1)
- Dapk3 (death-associated protein kinase 3)
- Eif2ak1 (eukaryotic translation initiation factor 2 alpha kinase 1)

Genes annotated directly: enables, IEA (12):
AABR07005775.1, Gpd1, Gpd1l, Gpd1l2, Gpd1l3, Grpel1, Grpel2, Gstm7, Jam3, Myom2, Prps1l1, Prps1l3

Genes annotated directly: enables, ISS (6):
- Aox2 (aldehyde oxidase 2)
- Mgat4a (alpha-1,3-mannosyl-glycoprotein 4-beta-N-acetylglucosaminyltransferase A)
- Prps2 (phosphoribosyl pyrophosphate synthetase 2)
- Pafah1b2 (platelet-activating factor acetylhydrolase 1b, catalytic subunit 2)
- Aox3 (aldehyde oxidase 3)
- Aox4 (aldehyde oxidase 4)

Shown not to apply (10):
- Msh6 (mutS homolog 6): enables, ISO
- Myo9b (myosin IXb): enables, ISO
- Mlxipl (MLX interacting protein-like): enables, ISO
- Syt6 : enables, ISO
- Galm (galactose mutarotase): enables, ISO
- Ext2 : enables, ISO
- Mecom : enables, ISO
- Tenm3 : enables, ISO
- Nudt16l1 (nudix hydrolase 16 like 1): enables, ISO
- Msh3 (mutS homolog 3): enables, ISO
